Organism: Homo sapiens
Source: miEAA, miRPathDB GO Biological process mature

microRNAs (25):
- hsa-miR-100-5p
- hsa-miR-1180-3p
- hsa-miR-125b-5p
- hsa-miR-1260b
- hsa-miR-15b-5p
- hsa-miR-16-5p
- hsa-miR-186-5p
- hsa-miR-18a-3p
- hsa-miR-22-3p
- hsa-miR-25-3p
- hsa-miR-30c-5p
- hsa-miR-31-5p
- hsa-miR-324-3p
- hsa-miR-331-3p
- hsa-miR-4477a
- hsa-miR-4795-3p
- hsa-miR-484
- hsa-miR-503-5p
- hsa-miR-615-3p
- hsa-miR-652-3p
- hsa-miR-744-5p
- hsa-miR-766-3p
- hsa-miR-92a-3p
- hsa-miR-92b-3p
- hsa-miR-99a-5p

microRNA set: protein localization to endoplasmic reticulum
